Organism: Mus musculus
Source: MSigDB 2026.2.Mm, GO biological process

Members (593):
Abi1, Abi2, Abi3, Acvr2a, Adcy10, Adcy8, Adcyap1, Adipoq, Adipor2, Adnp, Agap2, Ager, Agt, Agtr1a, Ahrr, Aif1, Aimp2, Ajuba, Akap13, Akap5, Akt1, Akt2, Aktip, Als2, Amer1,
Ang2, Angpt1, Angpt4, Anxa2, Araf, Areg, Arhgef2, Arhgef5, Arid5a, Arl2bp, Arnt, Arrb1, Arrb2, Arrdc3, Arrdc4, Aspscr1, Atf2, Atg10, Atg14, Atg7, Aurkb, Axin1, Axin2, Bag4, Bank1,
Bcar3, Bcl10, Bcl2, Bdnf, Birc2, Birc3, Birc5, Birc7, Bmal1, Bmi1, Bmp2, Bmp4, Braf, Brat1, Brms1, C1qtnf9, C3, Cab39, Cacul1, Calca, Camkk1, Camkk2, Camp, Capzb, Card10,
Card14, Cass4, Cav1, Cblb, Ccdc88a, Cck, Ccn2, Ccnb1, Ccny, Cd24a, Cd300ld3, Cd3e, Cd4, Cd6, Cd80, Cdc14b, Cdc20, Cdc25b, Cdc6, Cdca8, Cdk2ap1, Cdk5, Cdk5r1, Cdk5r2, Cdk5rap1,
Cdk5rap3, Cdkn1a, Cdkn1b, Cdkn2a, Cdon, Ceacam1, Cemip, Cenpe, Cep295, Chek2, Chfr, Chga, Chrna3, Chrna7, Cib1, Clec7a, Clip3, Cln3, Cnot9, Cntf, Cntn1, Commd1, Cops8, Crebl2, Crh,
Cripto, Cry1, Cryaa, Csf1, Csf1r, Csk, Cspg4, Ctf1, Ctnnd1, Cul3, Cxcr2, Cxcr4, Dab1, Dag1, Daxx, Dcun1d1, Dcun1d2, Dcun1d3, Dcun1d4, Dcun1d5, Ddr2, Ddrgk1, Ddx3x, Derl1, Dip2a,
Dip2b, Dlg1, Dnaja3, Dnajb2, Dok7, Drd1, Drd2, Dtnbp1, Dvl1, Dvl2, Ect2, Ednra, Ednrb, Egf, Egfr, Egr1, Ehd4, Eif2ak4, Eif4g3, Eng, Ep300, Epo, Erbb2, Erbb4, Ercc6,
Ereg, Etaa1, Ezh2, Fam107a, Fam170a, Fam20a, Fanci, Fancm, Faxdc2, Fbh1, Fbxo33, Fbxo4, Fbxw7, Fcer1a, Fgd2, Fgd4, Fgf1, Fgf10, Fgf15, Fgf18, Fgf2, Fgf4, Fgf7, Fgf8, Fgfr1,
Fgfr3, Fiz1, Flt1, Flt3, Flt3l, Flt4, Fmr1, Fndc1, Fyn, Fzd1, Fzd4, Fzd5, Fzd8, Fzr1, Gab1, Gabarap, Gas6, Ghr, Gnas, Gnl3, Gper1, Gpr39, Gprc5b, Grk3, Gsk3a,
Gsk3b, Hamp, Hamp2, Hbegf, Hdac2, Hdac3, Hdac4, Hdac6, Hes1, Higd1a, Hipk2, Hmga2, Hmgb1, Hnf1a, Hpx, Hsf1, Hsp90ab1, Hspa2, Hspa5, Hspbp1, Hsph1, Htr2a, Huwe1, Icam1, Ifng,
Igf1, Ighe, Ighm, Igtp, Il11, Il12a, Il13, Il13ra1, Il15, Il18, Il1b, Il1rn, Il2, Il21, Il24, Il3, Il31ra, Il34, Il4, Il4ra, Il5, Il6, Ilk, Inava, Incenp,
Inhba, Ins2, Ip6k2, Iqgap1, Iqgap3, Irgm1, Irgm2, Isl1, Itgb1, Itgb1bp1, Itln1, Jak2, Jtb, Kat5, Kctd10, Kdm1a, Kdr, Kif14, Kit, Kitl, Klhl40, Kndc1, Kras, Laptm5, Lck,
Lep, Lif, Lilra5, Limch1, Lrp8, Lrrk1, Lrrk2, Lrrn3, Ltf, Mad2l2, Maged1, Magi3, Map2k1, Map2k2, Map2k3, Map2k4, Map2k6, Map2k7, Map3k1, Map3k10, Map3k11, Map3k4, Map3k5, Map3k7, Map4k2,
Mapk1, Mapk15, Mapk8, Mapk8ip3, Mapk9, Mapkap1, Marchf7, Mastl, Met, Mlst8, Mmd, Mmd2, Mmp9, Mob2, Mrnip, Mst1r, Mt3, Mta1, Mtor, Mul1, Musk, Mycbp2, Mydgf, Ncor2, Ndfip1,
Ndfip2, Ndn, Nedd9, Nek10, Nelfa, Nelfe, Nfe2, Ngf, Nhlrc1, Niban1, Nmi, Nnmt, Nod2, Nop53, Notch2, Nox4, Npm1, Nptn, Nrg1, Nscme3l, Nsmce3, Ntrk2, Nupr1, Odam, Ogt,
Osbp, Osm, P2rx7, Pak1, Parp14, Parp9, Paxip1, Pdcd10, Pdcd6, Pde4d, Pdgfb, Pdgfc, Pdgfra, Pdgfrb, Pecam1, Pef1, Peli1, Peli2, Phf23, Phip, Pias1, Pias3, Pias4, Pibf1, Pik3c3,
Pik3ca, Pik3cg, Pik3r1, Pik3r5, Pik3r6, Pim1, Pin1, Pink1, Pla2g6, Plaur, Plpp3, Pml, Ppia, Ppp1r15a, Ppp2r3c, Prickle1, Prkca, Prkcd, Prkcz, Prkd1, Prkn, Prl3d1, Prlr, Prom2, Prr5,
Prr5l, Psen1, Psmd10, Ptger3, Ptger4, Ptk2b, Ptpn22, Ptpn5, Ptprc, Ptprz1, Pttg1ip, Pxn, Rab3gap1, Rab3gap2, Rac1, Rack1, Raf1, Ralbp1, Rap1a, Rap2a, Rap2b, Rap2c, Rapgef2, Rapgef3, Rarres2,
Rasd2, Rasgrp1, Rassf1, Rassf2, Rassf5, Rb1cc1, Rbx1, Rchy1, Reg1, Reg3b, Reln, Ret, Rgma, Rhoa, Rictor, Ripk1, Ripk2, Ripk3, Rnf111, Rnf180, Rnf40, Ror2, Rps2, Rspo1, Rwdd3,
Sae1, Sash1, Sdc4, Sema4d, Sema7a, Senp2, Septin4, Sesn2, Sez6, Sez6l, Sez6l2, Sh2d1b1, Sh2d1b2, Sirt1, Skp2, Slc11a1, Slc1a1, Smyd3, Snx9, Sox9, Spatc1l, Spdya, Spdye4a, Sphk1, Spn,
Sprtn, Spry2, Spsb4, Sqstm1, Src, Srcin1, Stil, Stk11, Stk4, Stox1, Strada, Stradb, Stub1, Svip, Syap1, Syk, Tab1, Tab2, Tank, Taok3, Tbc1d7, Tbx1, Tcl1, Tead1, Tek,
Tgfa, Thbs4, Thpo, Tiam1, Ticam1, Tirap, Tlr1, Tlr4, Tlr6, Tm9sf5, Tnf, Tnfrsf14, Tnfrsf18, Tnfsf18, Tnip1, Tnk2, Tollip, Tom1l1, Tpd52l1, Tpx2, Traf2, Traf4, Traf6, Traf7, Trib3,
Trim23, Trim6, Trim65, Trpc5, Trpc6, Tsacc, Tsg101, Tspan9, Tspyl5, Uba2, Ubb, Ube2d1, Ube2k, Ube2n, Ube2s, Ube2v1, Ube2v2, Ube3a, Ubqln1, Ucn, Unc119, Vangl2, Vcp, Vegfa, Vegfb,
Vegfc, Vldlr, Wbp1l, Wdfy2, Wdr24, Wdr59, Wfs1, Wnk3, Wnk4, Wnt1, Wnt3a, Wnt5a, Xbp1, Xiap, Yes1, Zc3h12a, Zeb2, Zfp91

Gene set: GOBP_POSITIVE_REGULATION_OF_PROTEIN_MODIFICATION_PROCESS
positive regulation of protein modification process
Exact source: GO:0031401
